CTD Gene-Disease Associations
Organism: Homo sapiens
Source: Harmonizome
Disease-gene interactions from manually curated literature

Mastitis: CXCR2
Carcinosarcoma: TGFB1, VIM
  A mixed cell type cancer that has_material_basis_in carcinomatous (epithelial tissue) and sarcomatous (connective tissue) components. (Human Disease Ontology, DOID_4236)
Focal Segmental Glomerulosclerosis 5: INF2
Keratosis, Seborrheic: PIK3CA
Truncus Arteriosus, Persistent: SEMA3C
Fecal Incontinence: ABCG2, CAMK2A, ABCB1
  Involuntary fecal soiling in adults and children who have usually already been toilet trained. (Human Phenotype Ontology, HP_0002607)
Adrenoleukodystrophy: SOD2, HMOX1, ABCD1, IFNG, PEX26, PEX13
  A leukodystrophy that disrupts the breakdown of very-long-chain fatty acids resulting in progressive brain damage, failure of the adrenal glands and eventually death. (Human Disease Ontology, DOID_10588)
Hyperventilation: VAV3, AHR
  Hyperventilation refers to an increased pulmonary ventilation rate that is faster than necessary for the exchange of gases. Hyperventilation can result from increased frequency of breathing, an increased tidal volume, or both, and leads to an excess intake of oxygen and the blowing off of carbon dioxide. (Human Phenotype Ontology, HP_0002883)
Urinary Bladder Neck Obstruction: PTGS2
Pentalogy of Cantrell: THAS
Brachydactyly: HDAC4, SMAD4, GNAS
  A bone development disease characterized by short fingers and toes. (Human Disease Ontology, DOID_0050581)
Holoprosencephaly 7: PTCH1
Nephronophthisis 3: NPHP3
Intestinal Perforation: NOS1, NOS3, IFNA2
Meningitis, Bacterial: PGD
  disease cluster belonging to disease group infection (Genetic Association Database)
NEPHROLITHIASIS/OSTEOPOROSIS, HYPOPHOSPHATEMIC, 1: SLC34A1
Insulinoma: MEN1, ITS
  A benign tumor of the PANCREATIC BETA CELLS. Insulinoma secretes excess INSULIN resulting in HYPOGLYCEMIA.. A usually benign, well circumscribed neoplasm arising from the beta cells of the pancreas. Patients exhibit symptoms related to hypoglycemia due to inappropriate secretion of insulin. (Experimental Factor Ontology, EFO_0000549)
Amyloidosis IX: OSMR
Temple-Baraitser Syndrome: KCNH1
Microscopic Polyangiitis: IL4, MUCL1, IL1B, TAFA5, TMEFF1
  Microscopic polyangiitis (MPA) is an inflammatory, necrotizing, systemic vasculitis that affects predominantly small vessels (i.e. small arteries, arterioles, capillaries, venules) in multiple organs. (Orphanet Rare Disease Ontology, Orphanet_727)
HYPERALPHALIPOPROTEINEMIA 1: CETP
Tetany: REN, TGFA
  A disorder characterized by muscle twitches, cramps, and carpopedal spasm, and when severe, laryngospasm and seizures. This condition is associated with unstable depolarization of axonal membranes, primarily in the peripheral nervous system. (Human Phenotype Ontology, HP_0001281)
Megacolon: SLC8A1
  A colonic disease that is characterized by an abnormal dilation of the colon. (Human Disease Ontology, DOID_11372)
Langer-Giedion Syndrome: TRPS1
  An exostosis that has_material_basis_in mutation of the EXT1 and TRPS1 gene which results_in multiple exostosis along with short stature and cone-shaped ends located_in epiphysis. The disease has_symptom sparse scalp hair, has_symptom thin upper lip, has_symptom rounded nose. (Human Disease Ontology, DOID_4998)
Exudative Vitreoretinopathy 5: TSPAN12
Spinocerebellar Ataxia 12: PPP2R2B
Pneumothorax: FLCN
Retinitis Pigmentosa 12: CRB1
Neurofibromatosis 1: SPRED1, NF1, MSH2
Contracture: ANTXR2, ADAMTSL2, PRG4
  A flexion contracture is a bent (flexed) joint that cannot be straightened actively or passively. It is thus a chronic loss of joint motion due to structural changes in muscle, tendons, ligaments, or skin that prevents normal movement of joints. (Human Phenotype Ontology, HP_0001371)
